Organism: Homo sapiens
Source: TFLink, small-scale evidence

Targets (27):
- ABCB1 (ATP binding cassette subfamily B member 1): inferred by curator [TRRUST]; PMID 18540626, 29087512
- BCL2 (BCL2 apoptosis regulator): inferred by curator [TRRUST]; PMID 29087512, 16085054
- BCL2L1 (BCL2 like 1): inferred by curator [TRRUST]; PMID 29087512, 16085054
- CCL2 (C-C motif chemokine ligand 2): inferred by curator [TRRUST]; PMID 22248096, 29087512
- CORO1C (coronin 1C): inferred by curator [TRRUST]; PMID 29087512, 21072196
- CYP2B6 (cytochrome P450 family 2 subfamily B member 6): inferred by curator [TRRUST]; PMID 18096673, 29087512, 19928584
- CYP2C19 (cytochrome P450 family 2 subfamily C member 19): electrophoretic mobility shift assay, inferred by curator [HTRI]; PMID 12869636, 22900683
- CYP2C8 (cytochrome P450 family 2 subfamily C member 8): inferred by curator [TRRUST]; PMID 18096673, 29087512
- CYP2C9 (cytochrome P450 family 2 subfamily C member 9): inferred by curator [TRRUST]; PMID 18096673, 16749864, 21292004, 29087512
- CYP3A4 (cytochrome P450 family 3 subfamily A member 4): chromatin immunoprecipitation assay, electrophoretic mobility shift assay, inferred by curator [HTRI, TRRUST]; PMID 12601364, 21292004, 21920351, 16608838, 12606758, 19129222 and 12 more
- CYP4F12 (cytochrome P450 family 4 subfamily F member 12): chromatin immunoprecipitation assay, inferred by curator [HTRI, TRRUST]; PMID 19129222, 29087512, 22900683
- FGF19 (fibroblast growth factor 19): inferred by curator [TRRUST]; PMID 17696253, 29087512
- FOSL1 (FOS like 1, AP-1 transcription factor subunit): inferred by curator [TRRUST]; PMID 29087512, 21072196
- HP (haptoglobin): inferred by curator [TRRUST]; PMID 29087512, 19723538
- IL10 (interleukin 10): inferred by curator [TRRUST]; PMID 22285937, 29087512
- KLF6 (KLF transcription factor 6): inferred by curator [TRRUST]; PMID 29087512, 21072196
- NFKB1 (nuclear factor kappa B subunit 1): inferred by curator [TRRUST]; PMID 22248096, 29087512
- NOD1 (nucleotide binding oligomerization domain containing 1): inferred by curator [TRRUST]; PMID 14688115, 29087512
- NOD2 (nucleotide binding oligomerization domain containing 2): inferred by curator [TRRUST]; PMID 14688115, 29087512
- PTAFR (platelet activating factor receptor): inferred by curator [TRRUST]; PMID 29087512, 19703903
- RAB3A (RAB3A, member RAS oncogene family): inferred by curator [TRRUST]; PMID 29087512, 21072196
- RELA (RELA proto-oncogene, NF-kB subunit): inferred by curator [TRRUST]; PMID 22248096, 29087512
- RXRA (retinoid X receptor alpha): inferred by curator [TRRUST]; PMID 29087512, 21295138
- THBS1 (thrombospondin 1): inferred by curator [TRRUST]; PMID 29087512, 21072196
- THRSP (thyroid hormone responsive): inferred by curator [TRRUST]; PMID 19437491, 29087512
- TNFRSF12A (TNF receptor superfamily member 12A): inferred by curator [TRRUST]; PMID 29087512, 21072196
- UGT1A1 (UDP glucuronosyltransferase family 1 member A1): inferred by curator [TRRUST]; PMID 29087512, 18172616

Transcription factor: NR1I2 (nuclear receptor subfamily 1 group I member 2)
